Organism: Homo sapiens
Source: Probes & Drugs

Targets (5):
- APOBEC3G (apolipoprotein B mRNA editing enzyme catalytic subunit 3G): biochemical pActivity 4.72
- FBXO3 (F-box protein 3): biochemical pActivity 4.6
- FFP: biochemical pActivity 4.6
- MAPK1 (mitogen-activated protein kinase 1): biochemical pActivity 5.6
- TGR: biochemical pActivity 4.5

Compound: WAY-297152
